peptidyl-threonine phosphorylation
Xenopus laevis, Gene Ontology annotations

The phosphorylation of peptidyl-threonine to form peptidyl-O-phospho-L-threonine.

Identifier: GO:0018107
Parent terms: is a protein phosphorylation
Aspect: biological process
Evidence codes: IDA direct assay; ISS sequence or structural similarity

Genes annotated directly (3):
- chek1.S (checkpoint kinase 1 S homeolog): acts upstream of or within, ISS
- nlk.2.S (nemo-like kinase, gene 2 S homeolog): acts upstream of or within, IDA PMID:17785444
- tbk1.L (TANK binding kinase 1 L homeolog): acts upstream of or within, ISS
